GO term: fucosidase activity
Species: Xenopus laevis
Database: Gene Ontology annotations
Description: Catalysis of the hydrolysis of fucosyl compounds, substances containing a group derived from a cyclic form of fucose or a fucose derivative.
Identifier: GO:0015928
Parent terms: is a hydrolase activity, hydrolyzing O-glycosyl compounds
Child terms with annotated genes: alpha-L-fucosidase activity (3)
Aspect: molecular function
Evidence codes: IEA electronic annotation

Genes annotated directly (3):
- fuca1.L (alpha-L-fucosidase 1 L homeolog): enables, IEA
- fuca1.S (alpha-L-fucosidase 1 S homeolog): enables, IEA
- fuca2.L (alpha-L-fucosidase 2 L homeolog): enables, IEA
